Organism: Mus musculus
Source: Enrichr library JASPAR PWM Mouse 2025
Set type: genes with a predicted binding motif of a transcription factor near the promoter
Resource: https://jaspar.elixir.no/

Genes (2499):
Or10q1, S100z, Golga1, Plekhf1, Foxr2, Cdca7l, Chp2, Poll, Insig2, Retnlb, Tpsg1, Cd55, Trim63, Ptpmt1, Dnajc6, Rab27b, Arhgef10l, Cmtr2, Rplp2, Mageb6-ps, Lrrc69, Tmem221, Prpsap1, Snai1, Slc2a2,
Smim29, Plac8l1, Pglyrp4, Zfp217, Nsmce1, Krt15, Hes3, Tacr1, Tada2b, Fgf16, Tmem94, Rnf151, Cacna2d4, Rbm38, Tepsin, CEACAM21, TAAR8, Dcun1d1, Scimp, Smyd4, Klk15, CYP4F2, Chrna2, Ufl1, Cldn9,
Mrps31, Zfp661, Mmp12, Sytl1, Spag11a, Ninl, Shprh, Prepl, Tifab, Tcn2, Ephx3, Pde1a, Brf2, Prickle1, Cecr2, Spint4, Esd, Psip1, Fgf7, Usp14, Lynx1, Drc11, Or5b3, Trmt112, Il5,
Nrk, Mpeg1, Klhl36, Serpinb12, Sh3tc1, Otud3, Gca, Capn10, Ppcdc, Pde4a, Slc17a6, Calca, Aar2, Myh1, Efcab8, Ing3, Cabp2, Ano7, Insl5, Kbtbd11, Ttr, Gpr21, Evi5, Traf5, Tfb1m,
Mx1, Srr, Foxi2, Gna11, Tbpl2, Zc3h12d, Trpt1, Fhip1a, Slc17a5, Chrnb3, DHRS4L2, Cdc5l, Or4d6, Golga7, DYNLT1, TP63, Tbl2, Gpr152, Nudt22, Arfgap3, Gpr143, Edn3, Inmt, Cks1b, Sla2,
Gpx4, Crnn, Capn13, Gjc3, Hmmr, Il17rb, Spink8, Ankdd1a, Trim55, Sft2d2, Aurkc, Ndufaf3, Prim1, Napsa, Pxdn, H2ab2, Wnt10a, Mrps18a, Upb1, Nanos3, Gng4, Sstr5, Dmtf1, Or4e1, Zfp551,
Fam124b, CYP4F8, Ctsd, ZNF747, Best3, Gpr161, Gadl1, Ak1, Lgals3bp, Med18, Zfc3h1, Gpc1, Pnoc, Samd11, Myh9, Lcn12, Mical1, Usp19, Vat1l, Adamtsl1, Scel, Ifit3, Stip1, Mbd3l1, Or2w1,
Kcnn1, Idi1, Lnx1, Inka1, Atp2c1, Cnga1, Tnfsf15, Fblim1, Serpine1, Rnaseh2b, Abcc6, Taar9, Ccdc17, Eddm3b, Clcnka, Klk1, Mlph, Parp10, Slc25a22, Dnmt3a, Ktn1, Ms4a18, Tm4sf1, Ttll7, Galntl6,
Zfp513, Aire, Colec11, Srp9, Dntt, Kcnmb1, FAM9B, Zfp385c, Hid1, TNFRSF10D, Rpl35, Nudt16, Apod, Havcr1, Serpina9, Efna2, Mvb12b, Nwd1, Golt1a, SERPINB3, Camk1, Lrif1, Mtmr6, Stap2, Cenatac,
Ankrd33, KHDC1L, Pla2g2d, Pcdhb16, Celsr2, Fa2h, Muc6, Tex19.1, Arfgef3, Kmt2a, Arpc5l, Adcy10, Casc3, Trappc2l, PPP1R2B, Uchl3, Spink14, Zbed3, Tnfrsf4, Krt78, Neurod4, Chrm1, A3galt2, Dlc1, Rnaseh2a,
Prrt1b, Misp3, Mfap4, Mideas, Trmu, Acot1, Akr1b10, Trim33, Hmgb3, Atp8a2, Abcb10, CHURC1-FNTB, Gja4, Nkg7, Brms1l, Acvr1c, Adh7, Apol7a, Spata46, Tac4, Or2ag2, Oas1b, Slc24a5, Cabp4, Cfap144,
Dph6, Ssu2, Xirp1, Elmod2, Plpp7, Slc5a9, Cib3, Popdc3, SPATA31F1, Zfp202, Rd3l, Npy5r, Tbx4, Teddm1a, Tfap4, C1qtnf1, Chrna6, Slc6a18, OR8S1, Parva, Zfp260, Il21r, Smim22, Pgm2l1, Gfap,
Dytn, Zbtb12, Dpp3, OR1F1, Clstn3, Pcsk2, ZNF395, Ydjc, Dcdc2b, Eps8l3, Iqcf5, Pth1r, Adck1, Map3k9, Tpsb2, Lrrc74a, Haus5, Cyp17a1, Or4c15, Stk36, Gjc2, Prss2, Ccdc39, OR7E24, Colec12,
Pitpnb, ZNF623, Hopx, Myadml2, Usp25, Erh, Ces1g, Igfbp5, Exosc4, Mtfr1, Gpr20, Tox4, Lsamp, Fuom, B3gnt2, Slamf1, Slc25a24, Dgkz, Hic1, Ift70b, Clec12a, Plvap, Scn3b, Dscaml1, Carmil3,
Ttc1, OR5P3, Naglu, Sct, CIST1, Jam2, Or6c6, Tubgcp5, Niban3, Blcap, Zfand2b, Gna15, Gsdmd, H4C15, CHRFAM7A, Cacul1, Pex11a, Cd180, Wfikkn2, Pcdha1, Dnajc5g, Ppy, Wdr24, Apol6, KRTAP4-12,
Ucp2, Reg4, Mturn, Btbd17, Plcb3, CPHXL, Elof1, Spmip10, Map6d1, Bdkrb2, Rab18, LOC107987479, Galm, Or51i2, Rnf112, Cmpk2, Jakmip2, Spdef, CYP2J2, Cfap46, Sec31b, Selenoo, Ncapg, Cdin1, Nxf2,
Gimap6, Aipl1, PWWP4, Tmem184a, ZNF850, Pkp2, Zbtb34, Agtrap, OR4X2, Vcpkmt, Crb1, Ehbp1, Asah1, Glyat, Cct7, Or56b2, Apoa4, Cd209b, Elovl1, Fam111a, Chrna5, Zp2, Nutf2, Il1rl2, Pde11a,
Gal3st3, Akap10, Krt40, Cldn4, Parl, Zfp775, Nectin1, Parp12, Pllp, Arhgef16, KRTAP13-3, Raet1e, Asb18, Thoc2, Nudcd2, Anxa9, Tfap2c, Ywhaz, Slc25a10, Pdk2, Plscr1, Rcan3, B3galt4, Tmem9, Hdac9,
Gpx6, Cbfa2t3, Fpgs, Zik1, OR1I1, Dct, Tbc1d9, Lcn10, Or4b1, Crtc1, Olig1, Naprt, Or8d1, Slc10a5, Tmem179, Cracr2b, Zic3, Agtr1a, Vat1, Sh3bgrl, Klhl35, Mpnd, Slc16a5, Prl, Cpz,
Ttc22, Or8b4, Obscn, Jpt2, Ush1g, Cdh17, Pdia5, Catsperq, Areg, Pax5, Camsap3, Mrgbp, Amdhd2, Rad51ap2, Sned1, Or5d18, Spock2, C1s1, Nmd3, Pex5, Fstl4, Pabpn1, Th, Sec16b, ZNF892,
KRTAP5-11, Tmem213, DEFB105B, Abi1, Nfyc, Slc22a2, Numbl, Cd47, Ccr7, ALPP, CCL21, Tmt1a, Slc25a39, Polk, Pvalb, Nr4a3, Efhc2, Jkamp, Phf11, Hic2, OR5K2, Zdhhc19, Bean1, Prss36, Dcbld2,
Dis3l2, Atg12, Csnk1e, Shoc1, BUB1B-PAK6, Kcnk18, Trim26, Tfr2, Robo4, Phactr1, Six5, Klhl40, ZNF429, DEFB129, Neurl3, Thap1, Mfap1a, Slc11a2, Exoc3l, Loxl1, Fasn, Sardh, Cers1, Asb10, Natd1,
SERPINA3, Rinl, Arhgap22, Bicc1, Syt16, Ccr1, Cidea, Bhmt, Tnfrsf11b, Ccdc61, Nphp4, Ing1, Arhgef7, Hcls1, Dbt, Hagh, Cd27, Eng, Klhl3, Hars1, Or2t6, Cdc25a, Metap2, Aak1, Or5ap2,
Serpina6, Exoc1l, Add2, Map3k8, Pof1b, Ccno, Tspan1, Pdpk1, Timmdc1, Haus4, Oxsm, Saxo1, Ctrl, Iho1, Fcmr, Cel, Tmem82, Pgam5, Kcnk9, Cox10, Csgalnact1, Acsf3, Pick1, Shroom1, Ptcra,
Ehf, Ajm1, Smim13, Ctns, Phldb3, Klhl21, Inpp5j, Csrp3, Ntn5, Lyrm1, Tnfrsf1a, Scrn1, Sema6b, Scara3, Ddx18, DGCR6L, Vash2, Arl6ip5, Tmem214, Slc31a2, Nfu1, Cbr1, Dsg2, Cyp11a1, Slco2b1,
Grb7, Lin9, Cacng3, Garin4, Gmppb, Or4l1, Gatd3a, Med9, Cnot6l, Or52j3, Cimip2a, Trim42, Flt4, Slc25a21, Cnksr3, Krt10, Zcchc10, Hint1, Lyn, Bag3, Kpna1, Sult4a1, Jsrp1, Pgpep1l, Wwp2,
Sepsecs, Sh2d3c, Rps6kb1, Tpm3, Nprl2, Homer2, Myl3, Mrgprx1, Rcan1, Slc48a1, Or52r1, Itga10, AQP12B, Vdac2, ZNF469, Golga4, Tubg2, Mybpc1, Or2y1, Aph1b, Gyg1, Dvl3, Atat1, Krtap1-4, Ankrd2,
Lhx9, Scgb3a2, Otos, Cic, Dgka, Pdlim2, Amt, Zfpm1, Samd7, Kcnq1, Pycard, Ccdc88b, Parvg, Cxxc1, Fam163b, Abhd16b, Mipep, Acer1, Tinagl1, Bcl2l12, Kctd3, Pkd2l2, Folr2, R3hdm4, Slc23a1,
Pitrm1, Phc2, Ccl28, Defa6, Il4ra, Pde6g, Iqcb1, Cnfn, Zcchc12, Nudt19, Or52h1, Lvrn, Mrm1, Fscb, Rab26, Irx6, Astl, Wdr37, Spaca4, Sumo2, Scyl3, Clec10a, Cebpd, B3gnt4, Krtap16-1,
Erich5, Gsta5, Zfp185, Itga1, Mall, Selenbp1, Il22, Myl10, OR56B4, Kif1a, Sh2d6, Daw1, Rbm17, Sgta, Prlh, Chaf1a, Caly, Antxrl, Tnfrsf14, Ros1, Shpk, Chuk, Rbm20, Tmem72, Eif3d,
Dux, Ferry3, Prdx5, Ddx56, Hsd3b1, Tnni1, Rnf26, Pnliprp1, Cep131, Eml3, MS4A6A, Zfp341, Zfp830, Cd69, Adam21, Lrrc18, Ms4a7, Icmt, Gfra4, Cyth4, Yrdc, C1qa, Ttll6, Meig1, Cryba4,
Nlrp4e, Fam219b, Kpna2, Tsga10ip, Fgf18, Nppc, Zfp212, Des, Snai2, Tstd1, Clcn1, Map4k2, Nipal1, H2bc13, Vwa2, Adamts13, Kctd11, Pln, Pabpc4, Slc24a4, Enpp5, Ugt1a6a, Pold1, Itm2b, Il1r2,
Mrpl16, Apobec4, Ndc1, Mat1a, Ndufb11, Krtap5-2, Zc2hc1b, Slc9a7, Nlrp1a, Dctn3, Epx, Ttpal, Gkn2, Pnkd, Bpifb6, Slc39a2, Avpr1a, Fcsk, Nedd9, Prdm8, Ankrd44, Btg2, Tspan32, Esam, Pja1,
Cxadr, Lhcgr, Csrp1, Kremen2, Cdca8, Srms, Or10a2, Il12a, H2al3, Smarca2, Dab2ip, Cacna1d, REG1A, Mylk4, Lep, Plin1, S100a11, Pzp2, Prpf40b, Dnase1l3, Golph3l, Rnf25, Armc2, Fam135b, Adra2a,
Clec2d, Angpt4, Galnt18, Mog, S100a2, Ptbp2, Agtr2, Fcho1, Tmbim4, Rnf212, Lrrc24, Npr2, Eno1, Trpc4, Trappc5, Or5al1, Bckdha, Map4k5, Plppr3, Nphs2, Mterf4, Fam89b, Rnf223, Ankrd61, Krt33a,
Nlrp3, Gng3, Get3, Hgfac, Uqcc3, Ripk2, Tcp11l1, LYZL2, Fam240b, Iyd, Gnpda1, Or10ad1, Rhbg, Arid3b, Prkar1a, Pomc, Tmem35b, Srp54a, Rtel1, Cdk2ap1, Mogat1, Vps33b, Atf3, Cdk8, Nnt,
Nuak2, Bpifb2, Lix1l, Ptpra, Pidd1, Efcc1, CYP4F12, Telo2, Klhdc1, Serpinf2, Col15a1, Ddc, Krt24, Sipa1, Potefam1, Mars2, OR5AC2, Ramac, Or4k15, Add3, LOC102724652, Padi6, Dgcr2, Fem1c, Dido1,
Rasgrf2, Zfp580, Clec11a, Slc52a3, Prop1, Ubl4a, Scarb2, Prr18, Oaz2, ST20-MTHFS, Nrcam, Kif2b, Gpr61, Nlrp14, Sntg2, Mmp2, Chrnd, Slc6a3, Ak2, Ccl27a, Iffo2, Lrrtm4, Maea, Rhbdf2, Trim5,
Pabpn1l, Lgsn, Dok5, Krtap26-1, Metrnl, OR5T3, Ovol3, OR8K5, Aktip, Galns, Lnpep, Eif4e1b, Mro, Prom2, Or8d2, Cct6b, Ssr2, Slc25a41, Slc19a1, Cimap2, Mks1, Polr2k, Grep1, Porcn, Camk2a,
Polg2, Ppt1, Ndufb9, Lyve1, Slamf9, Mrps5, Ugt3a2, Cirbp, Gpat2, Rasd1, Hrnr, Hnrnpl, Trim39, Mrpl30, Myb, Cfap91, Slc35f1, Lypd8, Tnfrsf8, Tubb4a, Bex4, Ccbe1, Dph1, Wee2, Ankrd66,
Rtl8c, Map10, Rab7b, Galk1, Ptpru, Slf2, Ccl11, Mpp4, Aldh4a1, Galnt9, Adamdec1, Slc60a1, Spo11, Krtap3-3, Or2b11, Bdkrb1, Dnase1, Sec61b, Deaf1, Scml4, Ccdc170, Pcdha4, Svip, Nat9, Akr1d1,
DNAH7, Trim16, Tex44, Ankle1, Kifc2, Cby3, Fam3b, Pxylp1, Sgk3, Sele, Noxa1, Ky, Baiap2l1, Dpt, Nfasc, Matn2, Ercc5, Pdlim3, Ngef, Aup1, RSPH3, Calhm1, Dnaja4, Baiap2, Mapre2,
ZNF713, Tmub1, Polr1a, Magt1, Ncbp2, TGIF2LY, Lrrc38, SERPINB1, Ckap5, Or10a3, Leng9, Noto, Atp13a3, Arhgef37, Angel2, H2ac4, Plcd4, Rassf6, Dnaaf3, Gns, Fzd4, Or4c11, Cacna2d1, Gsdme, Mier3,
Washc3, Leprot, Slain1, Mapre1, Gnpnat1, Slc35e4, Proz, Ctrb1, Timm10b, STON1-GTF2A1L, Or6c1, Tnnt1, Nkpd1, Spon2, Ptprh, Cgnl1, Scn7a, Taf9, Lefty1, Ptgdr, Bsnd, Gcat, Pcdhb4, Angptl2, Dnmt3b,
Atp6v1f, P4ha2, Smim7, CLEC4C, Wdr82, Pstk, CYP2A7, NPY4R2, Cd2ap, Acsl4, Pla2g2a, Arhgap9, Sh2b2, Cdip1, Tecta, Dpcd, Nudt17, Or52e2, Ldhd, Kiss1, Vpreb1a, RBAK-RBAKDN, Leo1, Hmgcl, Rrad,
Prps2, Shank2, Nup210l, Caap1, OR5L1, Frem1, Cpvl, Tmc3, Krtap4-1, Olfml1, Btn1a1, Nfxl1, Pgam2, Spmip7, Uroc1, Sorbs2, Commd8, Dsg1a, Glmn, Zg16, Cdc34, Akap6, Tgm2, Cnrip1, Ifit1bl2,
Mgst3, Itgae, Endou, Triml1, Or4c12, Pik3r6, Ablim1, Ppp1r12b, Gphr, Gprin1, Ifnl2, Ccdc149, Fbxl2, Aadacl4, Senp2, Cnot3, Cs, Dpep3, Tmem278, Kctd8, Wfikkn1, Smim40, Arpc1b, Plekhn1, Lgals1,
Abhd3, Slc7a8, Eme2, Lrrc25, Dtd1, Wdcp, Krt36, TCP10L, Adam20, Or4d2, Fgfr3, Or10x1, Dhrs7, Snx12, Fgf21, Adap2, Adgrd1, Hmga1, Capns2, Tmem255b, Tcf7l2, Trim68, Stk24, OR2AP1, Pdzd2,
Tssk2, Ubap1l, Foxk1, Il36g, Pik3c2b, Tmem240, Mxi1, Timp4, Or51q1, Vps51, Slc49a3, Lman2l, Stmn4, Mst1r, Lck, Pnma8b, Rps6ka5, Svs3a, Prr14, Gpr151, Tagap, Pdcd2l, Tspyl4, Ahcy, ZNF648,
Tet3, Lmod2, Ttc23l, Plin4, Mrpl40, Lif, Vrk1, Rps2, Isl1, C1ra, Eepd1, Msln, Wdr93, Mpp3, Bclaf3, Marveld2, Smim44, Ark2c, Pstpip1, Pdgfc, Cyb561d2, Ccnq, Luc7l, Hoxb6, Rgs18,
Trim60, Usp30, Adm2, Il17f, Surf1, Map3k12, Chlsn, Acad10, Vps16, Ift27, Wdr1, Edaradd, Treml1, B4galnt2, Erfe, SSX4B, Asprv1, Cmtm5, Chdh, Wdr59, Cuzd1, Aig1, Ptprm, Rergl, C4a,
Hamp, CT45A10, Cyp4f18, Cstb, Zbtb18, Acd, Adgrf1, Crip3, Eif4a3, Sfta2, Ankrd46, Calhm4, Musk, Gkn1, Ahdc1, PRAMEF7, Pkhd1l1, Nkiras1, Pgpep1, Dagla, Ucp3, Gsdma, Dusp21, Pkn1, Ikzf5,
Fam151a, Stat3, Lsmem1, Cenpa, Wiz, TAS2R14, Fbxl22, Itih6, Hrc, Mboat2, ZNF34, Rbms2, Pou3f1, OPN1MW3, Ggt5, Spib, Idi2, Rnf185, Tram2, Or8k3, Clca2, Magix, Prmt6, Rabl3, Vps72,
Pgls, Il1rl1, Or10g3, Scn3a, Or10g9, OR2T7, Lrrc14b, Spop, HCAR3, SLC22A9, Klc3, Amigo3, Kcne3, Vwa5b2, Pisd, Cyren, Htr3a, Tex15, Slc25a34, Tle7, Fmn2, Fpr1, Or51b6, Atg4c, Cgref1,
DYNLT2, Tmem215, Gtsf1, Ap3m1, Awat2, Tdrd9, Atmin, Rspo2, VN1R5, Klhdc8b, Nfe2l3, Taldo1, Crnkl1, Ccdc91, Dclre1a, Calcoco1, Prrg4, Faxc, ACSM2B, Or2a14, Slc44a5, Birc2, Klrb1, Itgb7, Slc10a6,
Faxdc2, Chga, Or5k3, Cd164l2, Tmprss4, Crbn, Aanat, Cxcr1, Srrm3, OR10AG1, Pex10, Fundc2, Bin2, Unc93a, Adgrg1, Itgb3, Ear3, Pnpla2, Bbox1, Foxa3, Abi3, Nckap5, Retn, Dnajc1, Klhdc7a,
Rab34, Crisp3, Acadsb, Ndufaf8, Tecpr2, Tyro3, Ucma, Agbl3, Apba1, Cldn20, DEFB132, Tcf23, Gigyf1, Ifna7, Mmp16, Mmp8, Slc45a1, Clec14a, Gpr52, Rdh5, Or2k2, Alx1, Avpr1b, Alg12, Aldh1a1,
Peds1, Lmo3, Gfy, Llph, Dchs2, Robo1, Tbc1d9b, Scn11a, Ercc1, Sppl2a, Tmem179b, Dnajb14, MUC3B, CLCA4, Ca9, Calml3, Rpia, Fcer1a, Ap2b1, Hsd17b3, Abcc5, Plbd1, Nfam1, Acaa1a, ZNF724,
Cntrob, Endog, Ldaf1, Cxxc5, OR2T5, Il2, Lzts1, KRTAP4-5, Tmem135, Sult2a1, Kcna5, Nexn, Tgm5, C1qb, Tm4sf5, Hmgcs2, Usp32, Grem2, Amh, Slc5a11, Wdr35, Slpi, Got2, Calr, Slc6a7,
Rplp1, Lama4, Dpep2, Pm20d1, Dnah2, Gpbar1, Krt76, Tmem80, KHDC3L, Tfdp1, Acot4, Il9, Krt79, Cd7, Spink4, Slc6a20b, Actrt1, HLA-DMB, Twnk, UTP14C, Adamtsl2, Tmem18, Ruvbl2, Or5d14, Ergic2,
Pdzrn4, Cgn, Aff3, Bhlha15, Hsd11b1, Kcnk6, Mocos, Cfap61, Fam240a, Fdft1, Ankrd65, Tubgcp6, Or4f17, Casp6, Masp2, Eif1ax, REG1B, SLCO1A2, Clpsl2, Mlxipl, Ankib1, Heca, Brsk2, Neil3, Ccrl2,
Nts, Dsn1, Ccin, Mapkapk3, Krtap29-1, BTN3A1, Or6c68, Nppb, Aknad1, Asb9, Srgn, Gne, Gpr12, Armcx1, Stk25, Man2a1, Tektip1, Gimap4, Herc6, Sycp3, Fuca2, ZNF688, Hjv, Tnip2, Lrrc55,
Camta2, Tmem270, Or2h1, Cenpe, Gsdmc, Dll3, Mymx, Tm7sf2, Lrrfip1, Gpcpd1, Mpg, TAS2R10, Rnf133, Nanp, Grn, Taco1, RBMY1D, Ptgdr2, Pygm, Fut1, Tmed3, Cnga2, Smad5, Polr1d, Sp8,
Tgif2, Trim50, Dsc3, Fmo5, Pde8b, Tfpi, Apeh, Sgms1, Carhsp1, Cct5, Ankrd37, Ube2a, Fzr1, Tyms, Ndufs5, Fgf22, Gpr88, Ceacam16, Slc39a5, Ppbp, Sbspon, Cdpf1, Ltbp3, Glt6d1, Dusp12,
Nat8, Atp6v1h, Slc6a9, Sync, Tmem123, Cngb3, Gbp6, Copa, Klhdc7b, Sgk1, Rnf225, Cpxm2, Rdh16, Parp4, Plat, Cd200r1, ERVFRD-1, Bpnt1, TAS2R13, Mcub, Parp8, ZNF519, Mkrn3, Erlin1, Wdr20,
Prkcsh, Mycn, ZNF845, OR4C45, Dok3, Or8a1, Tnni3, Nxpe4, C2cd4c, Tigd3, CYP3A5, Arhgap39, Gabrp, Asdurf, Tomm40l, Neurl1a, CALML5, Actr1a, Igsf8, Tmem200a, Osbpl7, Ctxn3, Slc2a7, Tnfrsf13b, Tmem204,
Sorl1, Ache, Snrpc, Artn, Garin3, Fam187b, Zfp37, Apbb1ip, Or11h4, Serpinb9, Gcnt1, Chrna1, Ufm1, Rab23, Npm3, Rarres2, Sparc, Cdh15, Arfip2, Rcl1, Sirpb1a, Abcb1b, Bcl11b, Crym, DEFB121,
Zmat4, Prcd, P2rx6, Slc38a1, Rnf7, Jak3, Dmwd, Ndufb10, Emp1, CMTM2, C1qtnf2, Pip5k1b, Cnn3, Radx, Anks4b, Mrgprg, Chrm4, Pogk, St3gal1, Fndc8, Gstm1, Akap5, Or2c1, OR5H15, Slc22a5,
Myh3, Susd2, Adamts18, Slc1a3, Krt80, Tex101, Ssna1, Madcam1, TRIM6-TRIM34, Or8b3, Ablim3, OR10H2, Praf2, Gramd2b, OR7A17, Nalcn, Trmt10b, TCL1B, Msrb1, Adtrp, DEFB130B, Card14, Acp7, Gtsf1l, Tceal6,
Dazap2, LY6S, Tmed4, Abhd1, Spz1, Tbc1d30, Asgr2, Kcnma1, Gramd1a, Slc28a1, Rrp1b, Metap1, Mmd, Ldlr, Qrfpr, Fam110a, Cxcl3, Rgs4, Terb1, OR52E6, Trp73, Foxj3, Gal3st1, Calcb, Ccer2,
ZNF558, Glyctk, Slc5a8, Syce1l, Pnldc1, Sult1e1, KRTAP10-11, Dpp10, Zfp786, Prkd2, Sparcl1, Ccn5, Xpnpep2, CTAG1B, Cplx1, Mprip, Hace1, Tceal1, Rab33a, ZNF780A, Rnf166, SPIN2B, Ssc5d, Cfap107, Heatr4,
Cul1, Hgh1, Lysmd4, Sh2d4b, Ano3, Fbxl4, CES3, Gkap1, SERPINA1, Ccdc24, Dnajb12, Zfp511, Cdt1, Skida1, Crat, OR2A2, Pdhx, Bmp3, Tnfsf8, Trf, Mfsd6l, Pde4dip, Aldh1l1, Wdr76, Copz1,
Iftap, Ciz1, Slc4a1, Aifm2, Slc1a7, Pitpnm3, SLFN12L, Aoc1, Armh2, Cdhr1, ZNF582, Or56a4, Sema3d, Nsmce4a, Slc16a7, Mindy4, Lin28a, Rpe65, Adgrb2, Zranb3, Or5an1, Dclre1c, Wfdc8, Tssk3, Nanos1,
Cnnm3, Chkb, Soat1, Lhx5, Tubgcp2, Pbx2, Reep1, Cldn15, Wdfy4, Cibar2, Cdk20, Agbl1, Myoz1, Lcn9, Hpcal1, Tlr9, OR8H3, Ackr1, Pkp3, Cela3a, Crtam, Ctnnb1, Cd300c, Lgals12, Rab17,
Klrc1, Lmnb2, Ibtk, Kcnk16, Zglp1, Deptor, Kcng2, Chid1, Pigq, Pdzk1ip1, Mrm2, Dnah3, Scpppq1, Syt15, Pdcd1, Alg2, Hspb7, Rapgef6, Myom2, Slc22a13, Synrg, Rusf1, Dnajb1, Asb5, Stk4,
Slc29a1, Cdhr5, Dgki, Trim23, H1f6, Ttc13, Dppa2, Osbp2, Fam181a, Chia1, Or2w3, Mesp2, Rhod, Oxct2a, Klk6, Lhx4, Slc25a15, FAM90A19, Ceacam20, Nid2, Dynlrb2, Ovgp1, Minpp1, ZNF233, Cpne2,
Ift88, Adamts4, Tas1r3, Idh3a, Slc12a6, Rnf103, Ncbp2as2, Ccdc150, Mmp13, Aldh3a1, Sptssb, Aatk, Rufy1, Inhca, Lingo3, Eva1a, Tnk1, Or4d10, Pnliprp2, Dock6, Letmd1, Esco1, Zscan10, Zfp641, KRT6C,
Cntn1, Snx22, Or8b12, Zdhhc18, Or4n5, Tex13d, Rec114, Muc16, Marchf3, Lactbl1, Arhgap32, Irak3, SPDYE21, Oas2, Pycr1, ADH6, Itgb1bp2, Degs1, Selenok, Cd1d1, Zfp319, Slc44a4, Tpd52l2, Sptbn5, Myo1e,
Echdc3, Ackr4, Pcnx4, Or4d5, Ptpn5, Cops3, Gimap5, Orm2, Nudt11, Timp2, Muc20, Or4k2, Guca2b, Gnat3, Ppp1r27, Shmt2, Rnf148, Msantd5, Cd4, Rab44, Fshb, Mgam, Gna14, LOC112694756, Tmem120b,
Creb3l3, Adat3, Ldlrad3, Garin2, Xpnpep1, Dpy19l3, Casr, OR8G5, Fam229a, Mmp28, Hnf1a, Dnpep, Atp6ap1, Obp2b, Scrib, Stxbp5l, Ncoa1, Trpv6, Ppm1h, SLFN11, Erlin2, Csta1, Bmf, Lypla2, Glyr1,
Polr2f, Pabir2, Ubqlnl, Tfcp2l1, Mroh2a, Alyref, Ttf2, Ccl8, Ly6g6f, Kcna4, Filip1l, Pgf, Fyco1, Ubxn10, Sgpp2, Smox, Dmap1, Snai3, Hc, Cdkal1, Cenpt, Fpr2, F8, OR2A1, Exosc9,
Rb1cc1, Cdx2, Fermt1, OR4C16, Rnf222, Sap18, Dner, Kcnmb3, PRR23B, Armc3, Rad51b, Pfkfb1, Fam186a, Lmcd1, Pard3b, Ugt1a7c, Tmem145, Pef1, Fig4, OR14A2, Ripor3, Or5b12, Dkkl1, Ppm1a, Lhfpl6,
Ctsb, Acot12, Fastkd1, Or5m3, Taf6l, Magea10, Pmpcb, Cybb, Sod3, Tbc1d8, Erich4, Itk, Tgm4, Egfl7, Fcrla, Ube2d2a, Xkr4, Smlr1, Pappa2, C8b, DEFB115, Abo, Ptafr, LILRB5, Sack1a,
Brcc3, Eva1c, Spam1, Usb1, Kcnk2, Tent5c, Rnf227, Bcl2a1a, Rfesd, Irgm1, Fam107a, Cdcp2, Cep97, Il13, Eif1b, Calhm2, Brip1, Catsperg2, Nfkb2, Sco2, Vac14, Il11ra1, Trpv3, Catsper4, Usp48,
Prelid1, Krt35, Rnase13, Rbbp8, Tgm1, Foxp3, Rad51ap1, Mrc2, SLC60A2, OR2AK2, Zp4-ps, Pde1c, Nlrp2, Hrct1, Cst8, Tcf20, Tnnt2, Unc13d, OR1A2, Or6b3, Depdc1a, Sry, Rcsd1, Fbln2, Sp9,
Gstp1, Mgst2, Fbln5, Styxl2, Unc13c, Cfap251, Hcn3, Fbp1, Gpr179, Smtnl1, Lhfpl3, Hdhd3, Tmem109, Map2k1, Prkag3, Shfl, Idnk, Pex12, Cfb, Depp1, Fgg, Tsc22d4, Kcnf1, Ckm, Epb42,
Or52e5, Tmem255a, Ccdc195, Plpp6, Kif21a, Lamtor2, CLDN34, Satl1, Fut4, Dcaf12l2, Nhlh1, Agxt, Kctd21, Fbxw20, Ptger1, Mrps34, Aida, Lingo2, Or9k2, Timm17a, Ovch2, Nudt15, ZNF280B, Cuedc1, Scd1,
DEFB4B, Exosc2, Rapgef3, Dnph1, S1pr4, Or3a1, Pcdhac1, Pla2g2f, Kank4, Meox1, Tnfrsf1b, Ramp2, Hacl2, Clrn1, Fbxo40, Mdfic, FAM236B, Mzb1, Nap1l5, Zfp354b, Selenop, Churc1, Scn4a, Sesn3, Arl8a,
Trim62, Pcdha6, Mtnr1b, Kif19a, Haus7, Ppp4r3c1, Rep15, Plin5, Hemgn, Arhgef28, CES2, Mrc1, Ccn6, Fbxo34, Faim, Or5d3, Calcoco2, Rp1l1, SFTPA2, Reep4, Bspry, Ifih1, Tmod3, SGO2, Atg4a,
Gpc2, Kcnh8, Pou5f2, Prg2, Spata3, Mroh6, Ccdc192, Plg, Clic5, Ifi211, Kcnip2, Riok3, Or1j1, Zc3hav1l, Ssh3, Hbq1a, Mbd4, Kcnk5, Krt5, Tex13b, Trp53rkb, Iqcf1, Steap4, Spink7, Slc34a3,
Chd1l, Dcun1d4, OR4A16, Ffar2, Slc16a12, PNMA6F, Adgrf3, CYP4F22, Aldh3b2, Gnmt, Acod1, Gbp5, Gcnt7, Arhgap44, Capn8, Fabp1, Smim26, S100a9, Oprm1, Eddm13, Crtac1, Gdap1l1, Lfng, OR14C36, Rffl,
Serpinb6a, Mrps9, Cntn3, Idua, Tex51, Cd209a, Ano9, Lzts2, Kcna7, Rom1, Or6c76, Il22ra2, Lmntd1, Trim61, Clec3b, Pbxip1, OR5P2, Gbp4, Dnase1l2, Tmem45a, Arsj, Gzmb, Spata31h1, Gstz1, Erln,
Fstl3, Brwd1, Txn2, Lyg2, SLC9C2, Vwc2l, Ints1, Soat2, Mymk, Gjb2, Bcl7c, Cpa1, Vtn, Cox5b, Atpsckmt, Cd300lf, Apof, Bub1b, Trub2, Plxnb3, Klhl10, Eid2b, Efna1, Snx11, Spock3,
KRTAP4-3, Magohb, Hapln4, Adam33, Vwa5a, Cdh23, Rsph6a, Ang, Fbxw10, Rag1, Slc17a3, Wdr45, Stard13, KIAA2012, Hexd, Rsu1, Smim5, Nipsnap3a, Crybb3, Actr3b, Spint2, Cnot10, Gnat1, Dnmt3l, Fam3d,
Dennd6a, Bhlhe22, Timm22, Smim17, Slc5a12, Treml4, CORO7-PAM16, OR5T2, Ffar3, Tas1r1, Pkd1l3, Ncaph2, Rbm24, Pla2g15, Siglec15, HLA-DRA, Tpgs1, Slc26a1, Stat5a, Gdpd3, OR51V1, Bpifa1, Evx1, Pdia2, Igf1,
Lmf2, Cwc22, Zkscan4, Znrf4, Acox3, Ccdc201, OR7G2, Casp9, OR7G1, Cpap, Prph2, Cxcl10, Inha, Misp, Arhgef19, Klhl41, Cd48, Styx, Clasp1, Slc17a9, Srek1ip1, Sgca, Spem2, OR13H1, Tpm2,
Nlrp9b, Fyb2, Rpl15, Kcng4, Nxph3, Mknk2, Mylip, Svbp, Naa60, Reps2, Bglap, Galp, Nps, SLCO6A1, Gbp2, Gdnf, Tinag, Prss23, Med17, Eral1, Or52n2, Tspear, VN1R4, Whrn, Myoz3,
Dhx40, Acy3, Sir2l1, Rgs20, Fancd2os, Pck1, Edf1, Sos1, Proc, Sowahb, Ell3, Plp2, Dnhd1, Obsl1, Actg2, Ccdc80, Lpin1, Rdh8, Cimip7, Mrgpre, Cmklr1, Dnaaf11, Tmco4, Chrna4, Ikzf2,
Habp4, Zswim9, Abcg2, Rsad2, P2ry2, Hlf, C1qc, Ltb4r2, Ddx27, Dlgap4, Spns2, Spns1, Kcnk4, Lgalsl, Eda2r, Meak7, Ngly1, Pcdhb5, Stx11, Cst3, Hus1b, Trim25, Bcr, Pabpc6, Naa30,
Amn, Gpam, Kng1, Awat1, Ndst4, Tsks, Lmod1, Bcl7a, Cdca5, Armc5, Serpina1f, Slc5a5, Slitrk6, Atrip, Pigo, OR4C5, Atp2a1, Borcs5, Hdac11, Sectm1b, Dhx58, Gnai1, Nsg2, Bpifa3

Set: PTF1A
